# chemical compound accumulation: increased (glutamine)

Organism: Saccharomyces cerevisiae S288C
Source: Saccharomyces Genome Database phenotype annotations

Genes whose perturbation gives this phenotype (42):
- ADA2 (chromatin-binding transcription regulator ADA2): null, systematic mutation set PMID:27693354
- ATG36 (Atg36p): null, systematic mutation set PMID:27693354
- BFR1 (Bfr1p): null, systematic mutation set PMID:27693354
- CCR4 (CCR4-NOT core exoribonuclease subunit CCR4): null, systematic mutation set PMID:27693354
- CDC48 (AAA family ATPase CDC48): conditional, classical genetics, 1.55-fold increase in glutamine relative to wt PMID:36761826
- GET2 (GET complex subunit GET2): null, systematic mutation set PMID:27693354
- GLT1 (glutamate synthase (NADH)): null, classical genetics, nitrogen starvation, significant accumulation of glutamine in the nitrogen-starved null mutant PMID:33397945
- GTR1 (Rag GTPase GTR1): null, classical genetics, high pressure (25MPa), null mutant dramatically and selectively increases the levels of glutamine at high pressure PMID:32801125
- HAP2 (transcription activator HAP2): null, systematic mutation set PMID:27693354
- HAP5 (Hap5p): null, systematic mutation set PMID:27693354
- KRE28 (Kre28p): null, systematic mutation set PMID:27693354
- LSM1 (Lsm1p): null, systematic mutation set PMID:27693354
- LST4 (Lst4p): null, systematic mutation set PMID:27693354
- LST7 (Lst7p): null, systematic mutation set PMID:27693354
- MEH1 (Meh1p): null, systematic mutation set PMID:27693354; null, classical genetics, high pressure (25MPa), null mutant dramatically and selectively increases the levels of glutamine at high pressure PMID:32801125
- NGL1 (RNA exonuclease): null, systematic mutation set PMID:27693354
- OCA6 (protein-tyrosine-phosphatase): null, systematic mutation set PMID:27693354
- OPI8 (Dubious open reading frame; unlikely to encode a functional protein, based on available experimental and comparative sequence data; partially overlaps verified gene DID2/YKR035W-A): null, systematic mutation set PMID:27693354
- PEP8 (retromer subunit PEP8): null, systematic mutation set PMID:27693354
- PEX3 (Pex3p): null, systematic mutation set PMID:27693354
- PIB2 (Pib2p): null, classical genetics, high pressure (25MPa), null mutant dramatically and selectively increases the levels of glutamine at high pressure PMID:32801125
- RPL20B (60S ribosomal protein eL20 RPL20B): null, systematic mutation set PMID:27693354
- SEH1 (Seh1p): null, systematic mutation set PMID:27693354
- SLM4 (Slm4p): null, systematic mutation set PMID:27693354
- SNX4 (Snx4p): null, systematic mutation set PMID:27693354
- SWI6 (transcriptional regulator SWI6): null, systematic mutation set PMID:27693354
- TOR1 (phosphatidylinositol kinase-related protein kinase TOR1): null, classical genetics, high pressure (25MPa), null mutant dramatically and selectively increases the levels of glutamine at high pressure PMID:32801125
- URE2 (glutathione peroxidase): null, systematic mutation set PMID:27693354; null, classical genetics, Increased accumulation at 15 h time point PMID:34152451
- VPS20 (ESCRT-III subunit protein VPS20): null, systematic mutation set PMID:27693354
- VPS28 (ESCRT-I subunit protein VPS28): null, systematic mutation set PMID:27693354
- VPS3 (CORVET complex subunit VPS3): null, systematic mutation set PMID:27693354
- VPS35 (retromer subunit VPS35): null, systematic mutation set PMID:27693354
- VPS52 (Vps52p): null, systematic mutation set PMID:27693354
- VPS61 (Dubious open reading frame; unlikely to encode a functional protein, based on available experimental and comparative sequence data; not conserved in closely related Saccharomyces species; 4% of ORF overlaps the verified gene RGP1; deletion causes a vacuolar protein sorting defect): null, systematic mutation set PMID:27693354
- VPS63 (Vps63p): null, systematic mutation set PMID:27693354
- VPS8 (CORVET complex membrane-binding subunit VPS8): null, systematic mutation set PMID:27693354
- YFL041W-A (uncharacterized protein): null, systematic mutation set PMID:27693354
- YGL188C-A (uncharacterized protein): null, systematic mutation set PMID:27693354
- YKE2 (tubulin-binding prefolding complex subunit YKE2): null, systematic mutation set PMID:27693354
- YNR005C: null, systematic mutation set PMID:27693354
- YOL037C: null, systematic mutation set PMID:27693354
- YPL229W (uncharacterized protein): null, systematic mutation set PMID:27693354

Parent terms: is a chemical compound accumulation: increased
